microRNA set: NME4
Species: Homo sapiens
Database: miEAA, NPInter mature

microRNAs (69):
hsa-miR-449a hsa-miR-299-3p hsa-miR-762 hsa-miR-486-3p hsa-miR-324-3p hsa-miR-608 hsa-miR-3189-3p hsa-miR-301a-3p hsa-miR-4322 hsa-miR-769-3p hsa-miR-92a-2-5p hsa-miR-224-5p hsa-miR-3681-3p hsa-miR-9-5p hsa-miR-551a hsa-miR-4644 hsa-miR-551b-5p hsa-miR-338-3p hsa-miR-3064-3p hsa-miR-154-3p hsa-miR-328-3p hsa-miR-6884-5p hsa-miR-346 hsa-miR-433-3p hsa-miR-3151-5p
hsa-miR-218-1-3p hsa-miR-6504-3p hsa-miR-133b hsa-miR-216a-3p hsa-miR-3122 hsa-miR-19b-1-5p hsa-miR-7-2-3p hsa-miR-4265 hsa-miR-1302 hsa-miR-125b-5p hsa-miR-378a-5p hsa-miR-4296 hsa-miR-4298 hsa-miR-4306 hsa-miR-506-3p hsa-miR-488-3p hsa-miR-376b-3p hsa-miR-940 hsa-miR-149-3p hsa-miR-520f-3p hsa-miR-449b-3p hsa-miR-140-3p hsa-miR-135b-5p hsa-miR-1306-3p hsa-miR-6893-3p
hsa-miR-376a-3p hsa-miR-877-3p hsa-miR-6866-3p hsa-miR-1224-3p hsa-miR-4257 hsa-miR-485-3p hsa-miR-185-3p hsa-miR-124-3p hsa-miR-193b-3p hsa-miR-125a-3p hsa-miR-5688 hsa-miR-657 hsa-miR-532-3p hsa-miR-188-3p hsa-miR-339-5p hsa-miR-874-3p hsa-miR-4260 hsa-miR-573 hsa-miR-371a-3p
